# int4D embryonic

Organism: Caenorhabditis elegans
Source: Alliance of Genome Resources curated wild-type expression

Intestinal cell of the fourth intestinal ring, dorsal side.

Genes expressed here (7):
- rpl-5 (Large ribosomal subunit protein uL18): (Nematoda Life Stage, in situ reporter) PMID:11997343
- nhr-79 (Nuclear hormone receptor family member nhr-79;Nuclear receptor domain-containing protein): (Nematoda Life Stage, in situ reporter) PMID:11997343
- cpr-1 (Gut-specific cysteine proteinase): (Nematoda Life Stage, in situ reporter) PMID:9761670
- F53H8.3 (Major facilitator superfamily (MFS) profile domain-containing protein): (Nematoda Life Stage, in situ reporter) PMID:11997343
- cln-3.1 (Battenin): (Nematoda Life Stage, in situ reporter) PMID:16435200
- srh-2 (G protein-coupled receptor;Serpentine Receptor, class H): (Nematoda Life Stage, immunohistochemistry) PMID:7781887
- elt-2 (Transcription factor elt-2): (Nematoda Life Stage, in situ reporter) PMID:9659934; (Nematoda Life Stage, immunohistochemistry) PMID:9659934

Identifier: WBbt:0004346
Parent terms: is a intestinal cell
